clathrin-sculpted acetylcholine transport vesicle membrane (GO:0060201)
Homo sapiens, miEAA, GO Annotations indirect mature

microRNAs (30):
- hsa-let-7a-5p
- hsa-let-7b-5p
- hsa-let-7c-5p
- hsa-let-7d-5p
- hsa-let-7e-5p
- hsa-let-7f-5p
- hsa-let-7g-5p
- hsa-let-7i-5p
- hsa-miR-202-3p
- hsa-miR-26b-5p
- hsa-miR-3153
- hsa-miR-335-5p
- hsa-miR-34a-5p
- hsa-miR-4458
- hsa-miR-4500
- hsa-miR-4524b-3p
- hsa-miR-4678
- hsa-miR-4699-3p
- hsa-miR-5683
- hsa-miR-6077
- hsa-miR-6733-5p
- hsa-miR-6739-5p
- hsa-miR-6783-5p
- hsa-miR-7-5p
- hsa-miR-711
- hsa-miR-7162-3p
- hsa-miR-8064
- hsa-miR-8485
- hsa-miR-9500
- hsa-miR-98-5p
